# Megalencephaly-Polymicrogyria-Polydactyly-Hydrocephalus Syndrome 1

Organism: Rattus norvegicus
Source: Rat Genome Database disease ontology annotations
Evidence codes: ISO sequence orthology

Genes annotated directly (2):
- Pik3r2 (phosphoinositide-3-kinase regulatory subunit 2): ISO from OMIM; ISO from ClinVar PMID:16357568
- Zeb2 (zinc finger E-box binding homeobox 2): ISO from ClinVar PMID:25741868

Identifier: DOID:9009086
Synonyms: MPPH1; PIK3R2-RELATED CONDITION
Parent terms: is a Megalencephaly-Polymicrogyria-Polydactyly-Hydrocephalus Syndrome
